PMC4450512-elife07186s002.xlsx-4hrComparison-4 Hr PDGF Up
Homo sapiens, Enrichr library Rummagene signatures

Study: PMC4450512
Set type: gene sets mined from supplementary tables of open-access papers
Resource: https://rummagene.com/

Labelled up (311):
ABCA1, ABCD1, ABHD14B, ACAA1, ACVR2B, ADAMTS1, ADAMTS15, ADAMTS5, ADAMTS7, ADCY1, ADRA2A, AFF3, ALX1, AMOTL2, AMT, ANAPC13, ANKRD44, APBB1, APEH, APH1B, ARHGEF19, ARHGEF6, ARMCX4, ARMCX6, ARTN,
ASAP3, ATG16L2, ATOH8, ATP13A2, ATP6AP1, AUTS2, BBOX1, BCL9L, BCORL1, BMF, BMP3, CACNB2, CACNB3, CAPN5, CAPN6, CBX8, CCN5, CDC42EP2, CELF5, CFP, CHST15, CLK3, CLMN, CNNM2, COMMD4,
COX7A2, COX7A2P2, COX7B, CRABP1, CRYAB, CSDC2, CYB561D2, DACT1, DACT3, DCAF12L1, DCAF12L2, DENND4A, DHRS3, DIPK1C, DIXDC1, DRP2, DYRK1B, DZIP1L, EBP, EEF2K, EFNA4, EIF2S3, EIF2S3B, ELK1, EMD,
ENTPD3, EPHB3, FAM3A, FAM50A, FAM53B, FAS, FAT4, FBXL7, FGF18, FGFR2, FIGN, FOXC1, FOXL2, FOXO4, FRY, FZD2, G0S2, GAB1, GADD45B, GAS1, GDI1, GFRA2, GLI2, GNAI2, GPR156,
GPR157, GPR173, GPRIN3, GPX1, HDAC11, HDAC5, HES6, HEXA, HMG20A, HMGCLL1, HS3ST6, HSD17B10, HYAL2, HYKK, ID1, ID2, ID3, IDH3G, IFFO1, IGDCC4, IL15, INHA, INSC, INSL6, INTS6L,
IP6K1, IP6K2, JAK3, KAZALD1, KCND1, KCNE4, KCNJ2, KCTD8, KDM5C, KDM6A, KIF21B, KIFC2, KLF15, KLHDC7A, KLHL13, KLHL18, KLHL29, KLHL38, KMT5C, L1CAM, LAMB2, LARS2, LENG8, LIMS2, LINGO1,
LMCD1, LMTK3, LOXL1, LPAR4, LRRC75B, MAB21L3, MAGED1, MAGEE1, MAGEH1, MAOA, MAP2K6, MAPKAPK3, MED12, MEF2C, MEGF9, MMP11, MOB3B, MON1A, MPI, MPPED2, MRAS, MRGPRE, MTERF1, MTHFS, MTSS1,
MTUS2, MXD1, MXD4, MYLIP, MYOG, MZF1, NCKIPSD, NDUFA1, NDUFAF3, NFIX, NHSL1, NICN1, NKD1, NME6, NOTCH3, NPRL2, NSDHL, NUDT10, NUDT11, NYNRIN, OGT, OLFML1, OSR1, P2RX6, P2RY6,
P4HTM, PALM3, PALMD, PARP3, PCCB, PDK2, PDZRN4, PEG3, PGRMC1, PHIP, PIAS1, PIDD1, PIF1, PIK3C2B, PIK3R3, PIK3R4, PLCD1, PLEKHA7, PLXNA3, PLXNB1, PMP22, POMGNT2, POU3F3, POU3F4, PPCDC,
PPP1R3C, PRAF2, PRICKLE1, PRPS2, PRRT2, PRSS35, PTPN23, PTX3, PYGO1, RAB27A, RAB3IL1, RAB9A, RASL11B, RASSF4, RASSF9, RBM15B, RBM5, RBP1, RCSD1, RGCC, RGMA, RIMS2, RIN2, RNF144B, RNF167,
RSPO2, RSPO3, RTL3, RTL8A, RTL8B, RTL8C, SEMA3F, SERPINB9, SHISA2, SIX5, SKIDA1, SLC22A17, SLC25A38, SLC27A3, SLC7A2, SLC7A3, SLITRK5, SMAD6, SMAD9, SNAPC5, SNX33, SOX9, STAC, STARD8, TBL1X,
TBL1Y, TBXA2R, TCEA3, TCEAL3, TCEAL5, TCTA, TET1, TIMM17B, TLE2, TLR7, TMEM119, TMEM35A, TOX, TRAFD1, TRAK1, TSPAN3, TSPAN7, TSPYL2, TWF2, TXNIP, UBQLN2, UQCRC1, USP11, VEGFD, VSIR,
WDR45, WNT16, WNT9A, WSCD2, YPEL2, ZC2HC1C, ZFR2, ZNF395, ZNF467, ZNF503, ZNF579
